Organism: Homo sapiens
Source: miEAA, NPInter mature

microRNAs (83):
- hsa-miR-607
- hsa-miR-890
- hsa-miR-3129-5p
- hsa-miR-200c-3p
- hsa-miR-591
- hsa-miR-646
- hsa-miR-199b-5p
- hsa-miR-758-3p
- hsa-miR-502-5p
- hsa-miR-487a-3p
- hsa-miR-433-3p
- hsa-miR-582-3p
- hsa-miR-148a-3p
- hsa-miR-423-5p
- hsa-miR-519d-3p
- hsa-miR-7-2-3p
- hsa-miR-590-3p
- hsa-miR-26b-3p
- hsa-miR-4257
- hsa-miR-200b-5p
- hsa-miR-330-3p
- hsa-miR-3163
- hsa-miR-20b-3p
- hsa-miR-1299
- hsa-miR-23a-3p
- hsa-miR-532-3p
- hsa-miR-33b-3p
- hsa-miR-495-3p
- hsa-miR-223-3p
- hsa-miR-26a-2-3p
- hsa-miR-136-3p
- hsa-miR-410-3p
- hsa-miR-4251
- hsa-miR-374a-3p
- hsa-miR-203a-3p
- hsa-miR-34b-3p
- hsa-miR-181b-5p
- hsa-miR-23b-3p
- hsa-miR-3164
- hsa-miR-375-3p
- hsa-miR-4676-3p
- hsa-miR-488-3p
- hsa-miR-93-3p
- hsa-miR-154-3p
- hsa-miR-526b-3p
- hsa-miR-548o-3p
- hsa-miR-429
- hsa-miR-129-5p
- hsa-miR-3074-3p
- hsa-miR-1323
- hsa-miR-33a-3p
- hsa-miR-106b-3p
- hsa-miR-374b-3p
- hsa-miR-2116-3p
- hsa-miR-3184-3p
- hsa-miR-655-3p
- hsa-miR-548c-3p
- hsa-miR-130a-3p
- hsa-miR-485-3p
- hsa-miR-452-3p
- hsa-miR-181b-3p
- hsa-miR-4465
- hsa-miR-892c-3p
- hsa-miR-501-3p
- hsa-miR-708-3p
- hsa-miR-519e-3p
- hsa-miR-144-3p
- hsa-miR-34c-3p
- hsa-miR-938
- hsa-miR-515-3p
- hsa-miR-5688
- hsa-miR-4282
- hsa-miR-874-3p
- hsa-miR-199a-5p
- hsa-miR-190a-5p
- hsa-miR-3065-3p
- hsa-miR-106a-3p
- hsa-miR-320e
- hsa-miR-514a-3p
- hsa-miR-340-3p
- hsa-miR-15a-3p
- hsa-miR-1297
- hsa-miR-224-3p

microRNA set: CREBZF
